GO term: L-hydroxyproline transmembrane transporter activity
Species: Gallus gallus
Database: Gene Ontology annotations
Description: Enables the transfer of L-hydroxyproline from one side of a membrane to the other.
Identifier: GO:0034590
Parent terms: is a L-amino acid transmembrane transporter activity; is a modified amino acid transmembrane transporter activity
Aspect: molecular function
Evidence codes: IEA electronic annotation

Genes annotated directly (1):
- SLC1A4 (solute carrier family 1 member 4): enables, IEA
